Disease: complex cortical dysplasia with other brain malformations
Species: Caenorhabditis elegans
Database: Alliance of Genome Resources disease annotations
Description: A brain disease characterized by aberrant neuronal migration and disturbed axonal guidance resulting in variable brain malformations.
Identifier: DOID:0090131
Synonyms: CDCBM; cerebral cortical dysplasia; cerebral cortical dysplasias; Cortical Development Malformation; Cortical Dysplasia; Cortical Dysplasias
Parent terms: is a Nervous System Malformations; is a brain disease
Child terms with annotated genes: complex cortical dysplasia with other brain malformations 9 (1); complex cortical dysplasia with other brain malformations 12 (1); complex cortical dysplasia with other brain malformations 11 (1); complex cortical dysplasia with other brain malformations 10 (1); complex cortical dysplasia with other brain malformations 13 (1); complex cortical dysplasia with other brain malformations 7 (7); complex cortical dysplasia with other brain malformations 2 (1); complex cortical dysplasia with other brain malformations 3 (1); complex cortical dysplasia with other brain malformations 5 (1); complex cortical dysplasia with other brain malformations 6 (3); complex cortical dysplasia with other brain malformations 1 (5); complex cortical dysplasia with other brain malformations 4 (1); CK syndrome (1); Malformations of Cortical Development, Group III (14); Malformations of Cortical Development, Group II (50); Malformations of Cortical Development, Group I (143)
Evidence codes: IEA electronic annotation

Associated genes (5):
- ceh-2 (Homeobox protein ceh-2): implicated via orthology, IEA based on EMX2 (Hsa)
- ceh-32 (Homeobox protein ceh-32): implicated via orthology, IEA based on SIX3 (Hsa)
- daf-18 (Phosphatidylinositol 3,4,5-trisphosphate 3-phosphatase and dual-specificity protein phosphatase daf-18): implicated via orthology, IEA based on PTEN (Hsa)
- dmd-5 (Doublesex- and mab-3-related transcription factor dmd-5): implicated via orthology, IEA based on DMRTA2 (Hsa)
- fkh-7 (Fork-head domain-containing protein): marker via orthology, IEA based on FOXP1 (Hsa)

Further genes annotated to more specific terms (188):
eif-2gamma, dgn-2, ckb-4, R05D11.9, wdr-62, atl-1, rheb-1, glt-4, cars-1, T07D3.4, fln-1, bgnt-1.5, tba-6, mdf-1, wars-1, W03F8.4, klp-7, Y48C3A.18, vps-13A, asns-1, agef-1, let-418, cdka-1, let-363, ref-2,
ifb-2, oxi-1, bgnt-1.1, unc-116, asns-2, act-4, mua-6, maph-1.2, rbg-2, ifd-1, lmn-1, aars-2, tut-2, kin-20, let-2, alx-1, dnsn-1, adr-2, nhx-5, citk-2, F47G4.4, hmp-1, rad-50, lin-2, strd-1,
figo-1, arf-1, rpl-10L, cdk-4, vab-8, tbc-20, shk-1, tbg-1, wdfy-3, Y22D7AL.11, eel-1, hcp-6, C35D10.10, bgnt-1.4, cka-2, lem-4, phdh-1, him-6, apr-1, pch-2, ckb-2, npp-5, manf-1, eco-1, bmk-1,
gon-4, dyci-1, unc-73, F26H9.5, bub-1, tbb-1, cyk-1, E03H4.8, act-5, rab-18, ZK1248.11, F59A2.5, nud-1, com-1, mdt-17, B0024.11, tba-9, tba-5, aspm-1, nars-1, nud-2, act-1, ben-1, cyn-12, bgnt-1.2,
exos-1, trmt-10A, tba-4, eftu-2, wdr-4, F47G4.5, rbg-1, mig-14, tba-8, Y71H2AM.1, smc-5, hmg-1.2, T07A5.1, emb-9, sorf-2, dpy-28, act-2, dhc-1, pbs-6, mec-7, zag-1, ckb-1, rha-2, tba-2, copb-2,
famk-1, dph-1, uig-1, lis-1, ptrn-1, W09G3.8, hsd-1, exoc-7, cdk-5, ckb-3, spop-1, ufd-3, hpo-12, W02B3.4, met-1, cka-1, F21D5.5, F32D8.14, zyg-8, dohh-1, ZC434.4, bgnt-1.6, lam-1, tbb-2, dna-2,
eat-6, tbb-4, chd-3, bgnt-1.3, unc-62, iff-1, ifa-3, sars-1, bgnt-1.7, maph-1.1, tba-7, F52C12.6, dgn-1, mdf-2, dtmk-1, F28C6.8, bgnt-1.8, C09D4.1, ifc-1, ifa-1, tba-1, R10H10.7, copb-1, npp-15, lge-1,
K03B8.6, F49D11.10, kin-19, Y92H12A.2, dbl-1, C01H6.4, W04A8.1, mec-12, C46H11.2, vab-10, tag-335, W02B3.7, tftc-3
